GO term: oxidized purine nucleobase lesion DNA N-glycosylase activity
Species: Mus musculus
Database: Gene Ontology annotations
Description: Catalysis of the removal of oxidized purine bases by cleaving the N-C1' glycosidic bond between the oxidized purine and the deoxyribose sugar. The reaction involves the formation of a covalent enzyme-substrate intermediate. Release of the enzyme and free base by a beta-elimination or a beta, gamma-elimination mechanism results in the cleavage of the DNA backbone 3' of the apurinic (AP) site.
Identifier: GO:0008534
Synonyms: oxidized purine base lesion DNA N-glycosylase activity
Parent terms: is a oxidized base lesion DNA N-glycosylase activity
Child terms with annotated genes: 8-oxo-7,8-dihydroguanine DNA N-glycosylase activity (2)
Aspect: molecular function
Evidence codes: IDA direct assay; IEA electronic annotation; IMP mutant phenotype; ISO sequence orthology

Genes annotated directly (1):
- Ogg1 (8-oxoguanine DNA-glycosylase 1): enables, IMP PMID:10557315; IDA PMID:9207108; IEA; ISO

Further genes annotated to more specific terms (1):
Mutyh
